Organism: Homo sapiens
Source: DisGeNET, curated associations
Class: Congenital Abnormality

Associated genes (4):
- MTHFR (methylenetetrahydrofolate reductase): score 0.30; CTD; 1 papers
- SOD1 (superoxide dismutase 1): score 0.30; CTD; 1 papers
- SOD2 (superoxide dismutase 2): score 0.30; CTD; 1 papers
- ALDH1A2 (aldehyde dehydrogenase 1 family member A2): score 0.30; CTD; 1 papers

Disease: Myelocele
UMLS: C0086664
